GTPase activity (GO:0003924)
Drosophila melanogaster, FlyEnrichr library GO Molecular Function 2018

Set type: genes annotated to a Gene Ontology molecular function

Genes (106):
- Gyc88E (Guanylyl cyclase at 88E)
- Rab9Db (Rab at 9Db)
- CG8500 (uncharacterized protein)
- HBS1 (HBS1)
- Galphas (G protein alpha subunit s)
- Arf6 (ADP ribosylation factor 6)
- mRRF2 (mitochondrial ribosome recycling factor 2)
- Rac2 (Rac2)
- Rap1 (Rap1 GTPase)
- Rab3 (Rab3)
- Rab7 (Rab7)
- Arl1 (ADP ribosylation factor-like 1)
- fzo (fuzzy onions)
- Cdc42 (Cell division cycle 42)
- mIF2 (mitochondrial translation initiation factor 2)
- Rho1 (Rho1)
- Rab35 (Rab35)
- Galphao (G protein alpha subunit o)
- Rgk2 (Rad, Gem/Kir family member 2)
- CenG1A (Centaurin gamma 1A)
- Ran-like (Ran-like)
- RabX5 (RabX5)
- Opa1 (Optic atrophy 1)
- Rab39 (Rab39)
- CG17760 (uncharacterized protein)
- RagA-B (Ras-related GTP binding A/B)
- mEFTu1 (mitochondrial translation elongation factor Tu 1)
- CG30054 (uncharacterized protein)
- Scp2 (Sarcoplasmic calcium-binding protein 2)
- RhoU (RhoU)
- SrpRbeta (Signal recognition particle receptor beta)
- Rala (Ras-like protein A)
- Rab6 (Rab6)
- Tsr1 (Tsr1 ribosome assembly factor)
- Marf (Mitochondrial assembly regulatory factor)
- RabX4 (RabX4)
- Rab21 (Rab21)
- CG4789 (uncharacterized protein)
- Rap2l (Ras-associated protein 2-like)
- Rab30 (Rab30)
- eRF3 (eukaryotic translation release factor 3)
- Rab9Fb (Rab at 9Fb)
- eEFSec (eukaryotic translation elongation factor, selenocysteine-specific)
- Rheb (Ras homolog enriched in brain)
- Galphai (G protein alpha subunit i)
- RabX2 (RabX2)
- Arl2 (ADP ribosylation factor-like 2)
- Mtl (Mig-2-like)
- RabX1 (RabX1)
- CG7728 (uncharacterized protein)
- Rab9 (Rab9)
- RabX6 (RabX6)
- Rab2 (Rab2)
- Septin1 (Septin 1)
- Galphaq (G protein alpha subunit q)
- mEFG1 (mitochondrial translation elongation factor G 1)
- Gtp-bp
- Rab11 (Rab11)
- Rab9E (Rab at 9E)
- Rab1 (Rab1)
- cta (concertina)
- Rab9Fa (Rab at 9Fa)
- Rab40 (Rab40)
- Sar1 (Secretion-associated Ras-related 1)
- Septin5 (Septin 5)
- Rab32 (Rab32)
- RhoBTB (Rho-related BTB domain containing)
- eEF1alpha2 (eukaryotic translation elongation factor 1 alpha 2)
- Rab4 (Rab4)
- pnut (peanut)
- RhoL (Rho-like)
- mEFTu2 (mitochondrial translation elongation factor Tu 2)
- Rab18 (Rab18)
- CG2656 (uncharacterized protein)
- Ric (Ras-related protein interacting with calmodulin)
- shi (shibire)
- CG15399 (uncharacterized protein)
- Rab8 (Rab8)
- Rab14 (Rab14)
- Ns2 (Nucleostemin 2)
- Rgk1 (Rad, Gem/Kir family member 1)
- Arl6 (ADP ribosylation factor-like 6)
- RagC-D (Ras-related GTP binding C/D)
- Rgk3 (Rad, Gem/Kir family member 3)
- Rab23 (Rab23)
- Galphaf (G protein alpha subunit f)
- Rab9D (Rab at 9D)
- Arl5 (ADP-ribosylation factor-like 5)
- Arf1 (ADP ribosylation factor 1)
- Rab19 (Rab19)
- Ran (Ran)
- Rab26 (Rab26)
- Ras85D (Ras oncogene at 85D)
- CG17141 (uncharacterized protein)
- Ns3 (Nucleostemin 3)
- Drp1 (Dynamin related protein 1)
- Septin2 (Septin 2)
- RecQ5 (RecQ5 helicase)
- atl (atlastin)
- Miro (Mitochondrial Rho)
- Rab5 (Rab5)
- Rab10 (Rab10)
- Rac1 (Rac1)
- Rab27 (Rab27)
- Ns1 (Nucleostemin 1)
- Septin4 (Septin 4)
